Organism: Mus musculus
Source: Enrichr
Each entry lists genes associated with a phenotype.

## Tubular Nephritis MP:0002704
Genes: Maf, Wwtr1, Spta1, Mdk, Sptb, Dcn

## Unilateral Cryptorchism MP:0031286
Genes: Bmp5, Hoxa10, Lrp2, Arid5b, Fkbp4, Insl3

## Uremia MP:0009644
Genes: Pkd1, Col4a3, Col4a4, Slc3a1, Umod, Slc4a4, Uox

## Ureter Obstruction MP:0003587
Genes: Ret, Pdgfra, Adamts1, Rps9, Dym, Mocos, Upk2, Slc3a1

## Urinary Bladder Inflammation MP:0009646
Genes: Grhpr, Gstk1, Chrna3, Slc33a1, Scara5, Ahr, Mep1a, Esr2

## Urinary Incontinence MP:0003280
Genes: Chrna3, Dst, Kcnma1, Trpv4, Hpse2, Htr3a, Tac1, Pi4k2a

## Urolithiasis MP:0005360
Genes: Grhpr, Slc7a9, Cav1, Slc3a1, Umod, Sptb, Agxt, Slc26a6

## Uterine Hemorrhage MP:0004898
Genes: Fgg, F13a1, Fshr, Itgb3, Prdm1, Fga

## Utricular Macular Degeneration MP:0004334
Genes: Kcne1, Srrm4, Kcnj10, Kcnq1, Myo6, Slc26a4, Hmx3

## Variegated Coat Color MP:0005366
Genes: Oca2, a, Mitf, Atp7a, Mcoln3, Tyr

## Vascular Smooth Muscle Hypertrophy MP:0002975
Genes: Cacnb3, Adora2a, Agtr2, Ahr, Itga7, Ada, Foxm1, Pdc

## Venoocclusion MP:0006137
Genes: Serpinc1, Erg, Aplnr, Ccn3, Plg, Epha3

## Ventricular Fibrillation MP:0006110
Genes: Ryr2, Tgm2, Camk2n1, Nos1ap, Rbm20, Scn5a, Scn1a

## Vestibular Saccular Degeneration MP:0004329
Genes: Cdh23, Slc12a2, S1pr2, Pcdh15, Atp2b2, Hmx3, Hmx2

## Vestigial Tail MP:0002632
Genes: Mesp2, THUMPD3-AS1, Nog, Wnt3a, Wnt5a, Dvl2, T

## Visceral Vascular Congestion MP:0010017
Genes: Morf4l1, Epas1, Th, Hey2, Abca5, Dnm1l

## Vision/Eye Phenotype MP:0005391
Genes: Mettl23, Ryr1, Tmem161b, Crx, Optn, Tpcn2

## Vitreous Body Deposition MP:0006200
Genes: Ttr, Stk35, Tgfb2, Pxdn, Ndp, Rarb, Msx2, Large1

## Wavy Tail MP:0013179
Genes: Mkx, Clec16a, Prickle1, Lamb1, Pax1, Fgfr3

## Whitened Brown Adipose Tissue Morphology MP:0020520
Genes: Plac8, Mcrip2, Igf2bp2, Cox7a2l, Letmd1, Vegfb


Collection: MGI Mammalian Phenotype Level 4 2024
